Gene set: CTCF 27219007 Chip-Seq ERYTHROID Human
Species: Homo sapiens
Database: Enrichr library ChEA 2022
Study: PMID:27219007
Set type: target genes near binding peaks of a transcription factor in ChIP experiments
Resource: https://maayanlab.cloud/chea3/

Genes (1663):
TUBB, SLC27A3, LDHC, ZBTB7B, IER2, DFFB, S100A6, ZBTB48, NFATC4, SFMBT2, ARHGEF16, GAS1, DGCR6L, CDK11A, FGF7, HAO2, ARHGAP30, FAM167B, TSPAN15, SLFN14, AIP, ACY3, ZNF684, ANXA7, APOBEC4,
HES7, LCK, SLC11A2, MYO3A, HBQ1, SLC43A1, TOMM40L, CACHD1, RPL8, LGALS12, CDK2AP2, SYT8, FAM53B, ARPC3, ANPEP, OPCML, PLK3, CBX8, ENO1, PFDN5, KATNB1, SLC48A1, HCRTR1, DRC8, DOCK6,
CIC, SSR2, RERE, SORCS2, ADAMTS16, COL16A1, ZFYVE9, ATP6V0C, GPR161, TPP1, ATF6, BTG2, CCR10, KIF17, NTS, ST18, SLC30A2, TRNP1, NCF4, TSPAN32, BAIAP3, ETV3, NPR1, FUT4, NTRK1,
MRPL20, S1PR1, USP42, MFGE8, FIGLA, ZNF696, TCP11L2, SLC67A1, PAQR4, RFX5, TMEM80, HSF1, DMAP1, BCOR, PA2G4, SLC25A33, NTNG1, HYAL2, MSH5, TTLL7, RRAD, TPI1, TLR3, KIF11, HRAS,
NCKIPSD, GPR17, MPV17, HIP1R, PRCD, EFCAB10, OLFML3, HNRNPH1, NUDT8, KLHL17, ITPKB, CTTNBP2NL, LCE1F, PLEKHA7, PLCB3, HERPUD1, DCLRE1A, ZNF236, ANGEL1, ACSM1, MEAF6, PSRC1, SPSB1, TUT1, SLC25A22,
TGFBR2, NRP1, DDB2, PAQR6, MLXIPL, OMP, PEX14, AK2, TCF19, WNT11, AGBL1, CPT1C, BNIP2, ZNF598, LPXN, BCR, ZBTB39, KHSRP, ACOT2, HPSE2, SLC2A10, SSH1, FUBP1, MFN2, CCDC43,
TRAF5, CSHL1, KAZALD1, OVOL2, EVX2, GSR, PRDM9, CHRNA3, SHISA4, TLR5, ILF2, THBS1, IRF2BP1, PLEKHO1, CORO6, RSF1, ARID4B, SMAD2, MAF, SPAG4, SAC3D1, KIAA2013, APOLD1, METTL2A, HOXB6,
MYO7A, ELK4, SYT12, HDC, TESC, ALPL, RNF19B, HDAC1, CENPB, AKT1, MMP11, MANEAL, LYPD3, KLHL21, HSD17B7, MLLT10, ZNF362, RBM20, NANOS2, ZC3H12D, PEX26, ITGA9, BCL2, INPP5K, SLITRK5,
INPP5A, RNF11, LENEP, INHBE, TMPRSS9, CDH1, COL9A2, LRRC26, SNX27, CEBPE, S1PR4, DENND2D, RAB3IP, DPF1, LIMD2, BCLAF1, LTBP2, FMO4, HES5, MGAT4B, THEM5, TFAP2C, ABHD14A, KLF12, LRRC25,
MMP15, LYPLA2, ECE1, RNASEH2C, GAS2L1, USP47, RRM2, RASA3, STAC2, MYOD1, ID3, CYP26C1, PIK3R3, SOAT1, SPATA24, FBXO33, EFEMP2, BAMBI, MYBPC2, TNFRSF8, ACRBP, CCDC6, TFAP4, ACADVL, CH25H,
GPR135, FERMT3, GYPA, BARHL2, HSBP1L1, PPP1R14B, MORN1, PTPRU, POU2F1, BEST4, TMBIM1, DPEP1, SLC4A1, SLC32A1, SHCBP1, APOA1, LMOD1, SAXO6, FGF9, TMEM63A, RCOR1, EPHX1, CEACAM1, NBL1, CD79B,
DIO1, GIT1, CYB5R1, SOX21, PRDM7, FOXP4, ADCY3, NFKBID, NKX2-1, CITED4, CAPRIN2, DNAJC11, KHNYN, NFKB2, TANC1, OSCP1, LDB1, ESRP2, TAGLN2, NT5M, WAC, FOSL1, APOE, IL6R, HS2ST1,
PIP5K1A, TMEM39B, RCE1, VENTX, IRX6, RAD21L1, DHPS, MIB2, TNNT3, WDTC1, MYO1F, RLF, MMP23B, MPZL1, ANKRD24, YJEFN3, PTER, PLRG1, TNFRSF25, SH2D4B, RPL22, LMO1, ZBTB7A, P2RY11, GSPT1,
TDRD3, SLC17A7, PLXDC2, SEMA7A, SPRED1, YOD1, ZCCHC17, GRK5, SSBP3, RHBDL1, SNRPA, CCNO, SIGIRR, POLR2C, BCL3, MLLT11, IL12RB2, HCST, IER5, GAD1, LBR, PFKP, RPP25, CDH7, ZNF219,
ANO9, ANXA11, SDHB, LMX1B, PIK3CD, UBR4, HOXD12, PBRM1, BRSK2, SH3BP5L, FIBCD1, ATP2B4, KIF16B, FAS, RUMY2, ISG15, FLCN, GNB1, S100A10, APOC4, DEAF1, CNTNAP5, FAM117A, KCND2, LDLRAP1,
MAD2L1BP, FNDC5, LYSMD2, NIT1, UQCRH, KCNJ11, B3GALNT2, SMNDC1, MAP4K2, CAP1, GLI1, SLC43A3, P2RY2, TFEB, CNR2, SCD, ST8SIA1, NPRL2, TMEM69, THRAP3, TCL1B, HNRNPUL1, FUCA1, EPHA2, CD151,
TNK2, IRF2BP2, PTGDS, AMPD3, EI24, PRMT3, LRRC8D, GPR158, TOP3B, GGPS1, GRHL3, CPT2, PSAP, LTBP3, TXNRD1, GAA, DEGS2, MECR, EDARADD, TTC17, PLAC9, NR2F6, NOL9, CDK2AP1, FIGNL2,
ERMAP, DHX16, S100A4, FHL3, LRCH1, PSG3, ARG2, KIF26A, AMBRA1, PPP1R15A, NPFF, FLRT2, ZNF843, ARTN, RAD54L, RPS6KA1, ISL2, PRKACB, ALOX5, TK2, PEX16, PRDX3, TXLNA, PSMB4, MSTO1,
CDKN1A, HKDC1, ACAD10, TLE1, YPEL2, CCDC88B, RPA2, SCRN2, HAVCR2, PTPRCAP, POU6F1, NR2C2, TRIM9, ELF3, ZBTB47, CCND1, SNX22, FOXO3, YBX2, DGKA, ITGA11, VPS13D, UPF1, HEATR1, BHLHE41,
UGT1A5, GPS2, S100A14, ICAM2, AP1S1, DDOST, AQP5, MCRS1, ZNF251, SLC7A6, EFNA4, RAB13, KLC2, PHF12, BTF3L4, JUND, MRPS21, RNASE7, CNTROB, FBL, MAP2, FOXD3, CHD4, RHOC, CLIC4,
ATP6V0A2, RASSF3, TH, NCDN, ATP1B1, MYOM3, LUZP1, HCN2, MAPKAPK2, GDNF, PCYT2, TLR9, AURKAIP1, ZNHIT6, RALGPS2, KCNJ10, PIAS3, UNC5CL, MLLT3, PEF1, KCNAB2, DHCR24, CCDC24, CHPF, SMG7,
IRS1, GGA1, TNRC18, HMGB1, PUM1, FH, CYB561, NT5C, NHSL3, DPAGT1, THEM4, SLC39A13, SPI1, ASB16, NVL, FCN3, SFTPA1, SPMIP8, ALPK3, KCNC4, CALM1, SHD, CCDC33, CCT2, NDUFAB1,
IGFBP4, RTN4, SPACA4, DNAJC7, NSUN4, DACH1, PRSS12, P2RX3, PRDM10, PCDH1, ACADM, STIM1, RGS2, TRIM47, CPNE7, PIGV, APOC3, CACNG3, MRPL23, COL13A1, FTH1, CELSR2, NEK7, MGST3, KCNK7,
ESAM, DPYSL5, FBXO24, COXFA4L2, RAD9A, ITFG2, SYNGR3, TSC22D1, KLC3, EPN3, CLCC1, FOXN3, FZD8, CFI, SFPQ, KCNJ9, TCEA2, LARP4, PAFAH2, MRPL38, ZNF511, WDR74, WSCD1, TNNT2, SPRY2,
EFNB2, KIF14, ZC3H12A, RAB3A, ABCA7, CHST13, SPATA2L, TSHZ3, PLOD1, VDAC2, PVALB, TSHZ1, BSND, PTDSS2, SPATA1, WNT4, SH3GL1, TMEM52, SRRM1, TMEM204, BSDC1, STAT6, ATPAF1, STRA6, TARS2,
GPBP1L1, ZSWIM5, GABRA5, SRPK3, FAM78B, MORN3, UBXN1, GNG4, ICMT, AKT1S1, TCERG1L, CR2, KCNJ2, RNF6, RAP1A, PHF13, DCAF5, ODF2L, MAP1B, IL17C, PPTC7, RPL5, PLEKHO2, QTGAL, HHEX,
AGMAT, LGALS1, PPP1R12B, HOXB8, IFITM1, UROD, ZNF37A, MGA, CLEC12B, KDM2B, LRBA, CREBZF, ERBB3, CXCR4, CAPZB, SLC33A2, NAIF1, DNAJC6, PGLYRP3, CDC42SE1, FOLR2, CDCA4, CDC20, SMYD2, MYEOV,
ATXN7L3, YBX1, ADRB1, ESYT2, TAF12, ACOT11, CLSTN1, TARDBP, LGR6, ZNF687, ANTXRL, SLC2A13, ANKRD33B, STMN1, KRTAP5-10, SH3GLB1, PHTF1, RASSF5, ANKRD2, DDX23, CNNM1, WNT10B, FMO5, LAG3, EFNA5,
LCTL, BEGAIN, IQCC, MCOLN2, NPM3, TOMM20, SPON2, YY1AP1, CD52, TMEM216, NBPF3, SPTBN5, HAGH, DDI2, SUDS3, ZMPSTE24, NFIL3, FAAH, CRLS1, PRPSAP1, FBXL14, TNFRSF18, IL15RA, TMCO4, GNAI3,
DHX9, HES3, UNC13D, FLYWCH1, SMG1, NKAIN1, ZNF567, PTCH2, RPS8, THAP3, PTPN6, ERN1, STAT5A, USP1, TRIM46, HYI, MXI1, ZNF691, LIN9, CHRM4, CCDC28B, SIK2, AMIGO1, ORMDL2, AHSA1,
DCAF4, KISS1, AP1G2, ACE, DCAF8, CYBRD1, GRIN2A, STX5, AKR1C3, PTP4A2, PDIK1L, ATAD3B, PSMF1, RAB1B, SAP25, PADI6, PPP1CB, BUB1, C2CD4A, YEATS4, RHOU, SNRPD2, SCAMP3, CDC42BPG, BCL10,
HSPA8, SRCIN1, NFIC, IRF2, XCL2, CDH22, ZSCAN10, CDH24, ANP32E, TESK2, COL19A1, INPPL1, PGAM1, PTBP2, PRMT5, PARK7, ASB13, USP48, ST6GALNAC4, FXYD3, ATP2A1, RAB42, LCOR, PDLIM7, PER1,
MEGF11, FGFBP2, BPI, ZFPM1, MRPL4, SLC12A3, HEPN1, MAN1A2, NCAM2, GIMAP8, LCN15, RNF10, ADM, CRLF3, RTN1, NOTCH2, SEC31B, CSMD2, CKB, NBR1, LCP1, IL27, KTI12, APEH, SLC25A28,
RBM15, HMCN1, ENAH, NADK, KCNA7, CAMK1D, PLXNC1, SIM1, ITPRIPL2, TSPAN18, LRRC47, DOK2, NUFIP2, BBS10, AGRN, HECTD3, SYVN1, BAHD1, CCDC3, ATG2A, PPP2R5C, SIX4, SLFNL1, EPN1, S100A13,
SYNC, TGFBR3, PIGZ, AP3M1, CACNA1H, UNC5B, TNR, HGFAC, MEF2D, CDC42EP2, DLX1, B2M, LRP10, KBTBD7, LSM10, DDX20, ICAM1, ZNHIT2, MRO, SLC9A1, NPAS4, PLAU, MRGPRX4, ATP13A2, CIITA,
MAP1LC3C, KIF1B, LDLRAD2, MEN1, CD1D, ADRA2B, SCGB2A1, CNDP2, ZNF710, DNAJB12, DUSP5, FNBP1L, PPCS, MAP3K6, PSG1, ADCY4, TGFB3, PI4KB, APOA5, ISYNA1, FAHD2A, RGS6, FHOD1, OPN5, VPS11,
FNBP4, CELF2, MOV10, TMEM200B, CHUK, ACSBG1, KCNA2, HYOU1, PSG11, GFI1, NBPF1, PEMT, SP8, SFXN3, UPF2, IRS2, NR4A1, FAM131A, FCGR2A, SRM, NKX3-2, PIGM, GNG3, PCDH8, BMPR1A,
PTPRF, SETD1A, WDR77, EPB41, USP6NL, UCN2, BTBD2, LAPTM5, LPA, CELF3, SLC6A5, FOXN4, FAM76A, UBE4B, LYN, PKN2, SLC30A3, MAGEL2, THAP9, SERTAD3, TIGD2, PITPNA, MYO1C, ITPRIPL1, SIDT2,
SLC29A4, ATP6V0B, DUSP16, NRBP2, SLC35D1, CORO2B, CIRBP, OLFML2B, CTNNBIP1, RASL10A, RAD21, SFTPA2, GPR157, CD247, CXXC5, PLXDC1, LAMC1, KRT36, RASD2, CDAN1, RBMXL1, IHH, KIF26B, PIWIL1, LBX1,
RPS6KA4, LRIG3, ZFX, VAMP3, CACNA2D4, SESN2, TSPAN14, RBM38, POLG, NPTX1, PLEKHG4, ZIC2, AMZ1, LMNA, GLUL, ZDHHC22, AMH, RPF1, DLL3, BCL2L11, FAM177B, UNC93A, ESYT1, EXOC8, SP1,
SHF, HYLS1, APH1A, CALCB, SMC4, PDZK1IP1, ZNF639, SERBP1, DDIT4, GPR3, ZZZ3, IKBKE, RTKN, SELPLG, CCNL2, SIRT7, RNF208, ING1, RET, KIFAP3, ASCL4, MIIP, MDK, ANKRD9, TRIM67,
CXCL17, NUAK1, CSGALNACT2, GALE, NEURL3, NPHP4, NFIA, CAMK2N1, KCTD15, STUB1, WDR62, SF3B4, ELF5, SYCN, ADAMTS19, SOST, ZBTB17, RUNX3, ELMO3, PRDX6, C1QL3, CCDC73, TUBA1B, RCSD1, KPNA6,
GPR137, EMID1, FBXL15, DIS3L, RTBDN, MMP2, S100A1, PLAUR, UQCRC2, SORCS3, GPR162, CREB3L1, FNDC3B, SSRP1, MINPP1, PMM1, ZBTB16, CAMTA1, PAX2, TPM3, TP53INP2, TMEM109, DCAKD, SNRNP35, XKR8,
STX10, LRRC8B, TRIM7, KRTAP5-11, ALG6, PCGF1, SNAPC2, PDCD7, ARID5B, BAZ1A, MYO15B, MC1R, UQCR11, FBXO6, STAMBP, WDR26, EFNA3, S100A11, PARP12, KDM6B, SLC23A1, SYT7, HTR1A, TRIB3, TAF5,
TNFRSF1B, CFL1, TNNI2, SMTNL2, BCO2, CHRM1, CLDN7, AMDHD2, VWA1, LTK, YTHDF2, CTBS, KCNK4, RUFY4, SH3RF3, FRAS1, YIF1A, TMCC2, HES2, ELK3, AQP10, SOX15, SLC2A3, LACRT, PHLDB2,
CDC42, MEX3B, MAST1, TBR1, SNCG, SLFN12L, CREB3L2, PHLDA2, RASGRP2, PACS1, MIA2, ZDHHC8, PLEKHN1, RHEB, FOXJ1, FRAT1, RASGEF1A, COMMD7, CROCC, HOXB7, SDF4, JARID2, HAX1, DLAT, ITLN2,
GABARAP, TNFRSF12A, SLC25A3, LCAT, RSAD2, HNRNPU, TRIM16, ONECUT2, PLA2G1B, ARID3A, PSMC3IP, PDE4C, TMBIM6, ACTL8, FBRSL1, ZBTB8A, POU4F1, KCNK13, ZNF440, MAB21L1, VPS36, NR4A2, PFKFB4, SLC4A9, PTGER3,
DDN, FLI1, SMG5, TSSC4, DAND5, TLL2, RBBP4, CASP7, HSD17B10, FMOD, CEMP1, ARNT, GLS, PUSL1, VIM, ELOVL4, NR1H3, MCF2L, INSRR, FES, SLC25A20, PPP1R8, PUM2, ATAD3A, MTOR,
MRPS15, PLCB2, CD160, GATA5, ZNF593, WNT7B, MYO1H, SPOCD1, NEUROD2, ALK, DNAJC16, TRIM33, UBE2J2, PRPH, CATSPER4, TNKS2, CASKIN1, MARCKSL1, BAZ2A, DAZAP1, MTHFR, MAPK11, PLEKHM2, DOCK7, FBXL3,
ST3GAL3, SNX33, PNPLA6, UBXN6, DHDH, DCLRE1C, CCNL1, ADAM12, CACNA1S, HMBS, PDE9A, NKD2, KCNC1, B4GALT2, ASCL2, NR1D1, MAP3K10, ERRFI1, NRSN2, CLCF1, GPR55, CCL1, DDHD1, KCNN4, BHLHA9,
DFFA, PISD, GABPB2, MADCAM1, A4GALT, GALR2, PEX10, DVL1, HTR6, PUF60, ACVRL1, DNM1L, SMYD5, ERP27, SRP14, TM2D1, PSMD4, MRPS26, CXCL12, WDR25, TTC4, WDR37, TMEM222, TMEM82, CALCA,
CD300LB, AVPI1, BCL2L2, CCNE2, KCTD21, C1QL1, PLEKHG5, GPR153, FBXO42, ATXN2, HOXA7, GLTPD2, TAF3, BATF3, DCAF11, GLRX2, ZDHHC24, HP1BP3, TP53I11, STX12, MTF1, A2ML1, PRPF40B, NTN5, IFITM5,
IDUA, NNAT, UHRF1, WDR90, DDX27, KCTD3, NTRK3, ARL6IP4, PCDH17, NLK, KIF5B, S1PR2, PPP1R15B, MMP17, FOXS1, ARHGAP11B, JUN, HPDL, THBD, TRPM5, SSTR5, DDX11, GADD45B, SSX2IP, TNFRSF14,
FLT3LG, PPT1, GJB6, NEIL1, B4GALT3, MRPS12, ACSS2, TIGD3, ANKRD53, HAPLN2, CLDN11, MICALL2, OBSCN, PIK3CA, FCRLB, SLC6A4, LRFN4, FBXO34, UBASH3B, ISG20L2, FOXQ1, SLC7A5, MUTYH, NR5A2, CHST14,
LUC7L2, INO80D, ANP32A, HOXC5, RAC3, GSTM3, RASSF2, ACAP3, LZTS2, AMHR2, WBP1, JMJD8, CD300LG, POLD4, HOOK2, CATSPERG, RRAGB, IL19, SSU72, DUSP6, KDM5B, GPRC5B, BLVRB, DVL3, HHAT,
DHRS3, AJAP1, NOC2L, PIGK, WNT9A, MAP6, SF3A3, DENND5B, STC2, PACSIN3, SCARF1, OSBPL9, WDR47, GTF3A, LRRC41, PGM1, TBC1D10B, RPL27A, SLC16A14, PTAFR, IFFO2, USP22, CD1B, KCNJ12, RCOR2,
CHRND, LIN54, RCC1, TM4SF18, CXCR1, SLC45A3, SKI, CMPK1, ZMYND11, TNFRSF9, ARHGAP9, ARFGAP2, PPP2R2A, CNPY2, MEX3C, GDPD5, TAF13, OXT, STK11, OR4S1, ADAM8, FAT1, SH2D5, CYP26A1, TNFRSF1A,
RAPGEF3, NFE2, GRIK3, TMIE, TMEM179B, PRLHR, MAML3, VAT1, CRY1, FRAT2, TPRG1L, CBX4, HOXB4, TBXAS1, ARHGAP21, SDC3, SLC26A6, CHID1, FIBP, NLRP6, EIF4G3, B3GNT9, NEK8, DCDC2, PSG4,
CKS1B, KREMEN2, RCAN3, TMEM92, RDH5, CNRIP1, IGSF3, GNA15, PRDX1, NMT2, RNF207, SLC2A4, PDX1, AMIGO2, ACBD5, CASP8AP2, FOXD2, IGFBP5, PRSS23, PLCB1, SLC3A2, KIF20A, ERI3, SLC35D3, SPRR1B,
GPR88, PDZD7, PPA1, TIPRL, NT5C1A, PRDM2, RCOR3, SOX8, DPP3, SEMA4A, PCSK1, LMO4, ECSIT, EFNA1, REXO1, GCG, IFFO1, CSF1R, UBXN10, ZNF383, BEST1, EGR4, MED18, SHPK, TMEM50A,
ZNF444, LRP4, MED8, RINL, ACOT1, PSG6, HSD17B1, SH2D4A, ARPC1B, SLC16A11, GPATCH4, LRRK1, ANO6, HEXIM2, PHACTR4, CSF1, FOXK1, ORAI1, MTUS1, TAL1, NEGR1, FYTTD1, UTF1, MLF2, ARHGEF12,
ETV2, PIGS, MIER1, NID2, TGFB1, SFN, MYOG, B4GALT4, LRRC37A3, H6PD, FBRS, MYADM, HES4, IVNS1ABP, SPON1, C1QC, SRRM4, SERINC2, SMAD7, BCL2L1, USP33, MYL12A, KDM1A, NRXN2, ABTB2,
NEU1, NIPAL3, ITLN1, KLF1, HK2, MAN1C1, SLC6A9, RPS24, ZBTB45, OSBP, EIF3A, HAS3, EEIG2, ZNF771, EEA1, PTPRT, PPP1R1B, UBIAD1, MATN1, MAML2, PAWR, NECAP2, UCP2, EXT2, TRIM69,
USP46, NTN3, DDX54, PAFAH1B2, COX6B2, HRK, HIPK1, LDHA, GADD45A, BCAN, EXOSC10, ATG4C, CC2D1B, TEDDM1, MRGPRG, ESPN, BTBD19, CIMAP1A, CHD1L, CD2BP2, HMGN2, STK40, PANK4, IMP3, BRD2,
TAGLN, PPARGC1B, NOP10, PTPRS, RASGRF1, PPM1N, SLC25A39, ADPRHL1, CPT1A, LOXL1, ACTN3, NCOA4, PIWIL3, TMEM86B, FOXL2, LTB4R2, PTTG1IP, ACOT7, HLX, MAP2K3, PTH2R, UBQLN4, HAPLN3, ZNF335, ARID1A,
SLC16A13, BDNF, CRIM1, TRIM65, BASP1, PPY, BOLA1, TSTD1, PEAR1, GALNT2, ZNF700, ARF6, CHRNB4, IGSF8, NPPB, AIDA, CDK3, GMEB1, PTPRA, DYNLL2, TBPL2, LPIN2, ZNF281, MEX3A, TMEM167B,
CNTFR, SPATA6, TMED2, ZSCAN20, DCTPP1, MARVELD1, ARHGEF1, SCGB1C1, AKIRIN1, CEP170, PANK1, DHDDS, ZYG11B
